Gene list: GOBP_THYMOCYTE_APOPTOTIC_PROCESS
Species: Homo sapiens
Database: MSigDB 2026.2.Hs, GO biological process
Description: thymocyte apoptotic process
Exact source: GO:0070242

Members (9):
BMP4, TP53, ADAM8, RORC, JAK3, BBC3, ZC3H8, PTCRA, GLI3
